# Stickler syndrome 1

Organism: Xenopus laevis
Source: Alliance of Genome Resources disease annotations
Evidence codes: IEA electronic annotation

A Stickler syndrome that has material basis in heterozygous mutation in the COL2A1 gene on chromosome 12q13.

Associated genes (2):
- col2a1.L (collagen, type II, alpha 1 L homeolog): implicated via orthology, IEA based on COL2A1 (Hsa)
- col2a1.S (collagen, type II, alpha 1 S homeolog): implicated via orthology, IEA based on COL2A1 (Hsa)

Identifier: DOID:0080676
Synonyms: AOM; hereditary arthro-ophthalmo-dystrophy; hereditary arthro-ophthalmopathy; hereditary progressive arthroophthalmopathy; Oculoskeletal dysplasia 1; Stickler dysplasia
Parent terms: is a autosomal dominant disease; is a Stickler syndrome
